Gene set: hsa-miR-372
Species: Homo sapiens
Database: Harmonizome dataset TargetScan Predicted Conserved microRNA Targets
Description: microRNA 372. microRNAs (miRNAs) are short (20-24 nt) non-coding RNAs that are involved in post-transcriptional regulation of gene expression in multicellular organisms by affecting both the stability and translation of mRNAs. miRNAs are transcribed by RNA polymerase II as part of capped and polyadenylated primary transcripts (pri-miRNAs) that can be either protein-coding or non-coding. The primary transcript is cleaved by the Drosha ribonuclease III enzyme to produce an approximately 70-nt stem-loop precursor miRNA (pre-miRNA), which is further cleaved by the cytoplasmic Dicer ribonuclease to generate the mature miRNA and antisense miRNA star (miRNA*) products. The mature miRNA is incorporated into a RNA-induced silencing complex (RISC), which recognizes target mRNAs through imperfect base pairing with the miRNA and most commonly results in translational inhibition or destabilization of the target mRNA. The RefSeq represents the predicted microRNA stem-loop. [provided by RefSeq, Sep 2009] (NCBI Entrez Gene Database, 442917)
Link: http://www.targetscan.org/cgi-bin/targetscan/vert_70/targetscan.cgi?mirg=hsa-miR-372
Set type: microRNA
Association: target gene-microRNA associations predicted using conserved miRNA seed sequences
Measurement: association by computational motif search

Genes (834):
MTCH2, VDR, EEIG2, PHKA1, A1CF, ZC3H13, TGFBR2, KDM1B, UBE2B, GPM6A, MARCHF5, CROT, CD44, ASF1A, PRDM4, EDNRB, PDIK1L, DYRK4, ELAVL2, ZNF292, TSEN34, MPC1, MCCD1, MBD2, SASH1,
CUX2, PLEKHS1, PRDM8, TMEM170B, PARP8, HIF1AN, SETBP1, LRIT1, LCOR, C9orf72, NHLRC2, TOX, SNRK, KAT2B, RAB11FIP5, RDX, LEFTY1, STK17B, SLC14A1, RSBN1L, ATF6B, ZNF473, RPS6KA3, ASF1B, FGD4,
DPP8, ZBTB5, ZNRF3, SI, ARHGAP30, LAMA3, DDHD1, LATS2, TIPARP, E2F7, LEFTY2, TMTC2, GALNT3, POLK, DCAF12, FZD3, GPR6, ATAD2, ZBTB11, TRIM66, ZNF260, ISM2, MTUS1, ST3GAL5, LRP2,
ASAP1, BTG1, RSRC2, HIPK3, ACTR8, LHX6, EXPH5, RASSF2, UNC80, DCX, PBX3, PLCL1, DENND5B, TMEM100, SPOP, SHROOM1, RELA, AKAP5, MYCN, E2F5, RRAGD, NR2C2, IRF2, STRIP2, ITGB3,
RBL1, RAD18, WDR26, DYNLT3, NFIB, JPT1, PIP4K2A, ITFG1, PAK5, ZNF597, RALGDS, FOXO3, VLDLR, TRIM36, BNIP3L, WDR37, C2orf69, LCORL, CXCL14, MSANTD4, TWF1, DUSP2, HMBOX1, GPR12, SSX2IP,
BCL6, AMER2, RGMB, WDCP, TIMP3, TRIP11, IFNLR1, ANO6, SENP1, RSBN1, MNT, PTPDC1, MKRN1, TNRC18, PKD2, PGBD5, SYDE1, PRRG1, PCGF5, TAGAP, ARHGEF10, NCOA7, VSX1, CYP26B1, EIF2S1,
ANKRD50, DCAF7, ARID5B, OTUD1, AHNAK, IRAK4, MFN2, CDCA7, MED12L, RNF6, RGMA, FYCO1, STX16, PLAGL2, TFAP4, IRF9, GNPDA2, PHC3, SYNPO2, KPNA2, IPO7, RNF180, PRR16, REST, SLITRK3,
TET1, ITGB8, RYR2, ZNF367, NOL4L, PDCD4, CFL2, ARHGEF17, CNN1, PFKP, AK2, NPAS3, RAB22A, CMTR2, ZFYVE26, SAR1B, SNX9, BARX2, HS3ST4, SIK1, UBE2W, ZNF566, ACBD5, TRAPPC14, GPR146,
USP24, TLCD3A, ARHGEF3, OXR1, MKNK2, NFYA, ECT2, SYNC, SRSF12, AHR, INTS6, DNAJA2, LYST, TP73, UNK, GALNT17, HAUS8, SHCBP1, ZBTB33, NR4A2, SNX8, DERL2, FBXL4, MAP3K2, POPDC1,
SLC33A1, ZBTB21, CXCL12, FAM219B, USP42, UBE2Q2, BCL6B, ZFPM2, PBK, FRMD4B, HCFC2, GOLGA1, PPP3R1, ZNF800, FOXL2, PPARA, TIAM1, RND3, RPS6KA1, PLEKHA3, GUCY1A1, UBN1, ESR1, RBMS2, TXNIP,
C3orf18, GGACT, KMT5C, CORIN, ZBTB7A, ZNF25, MEF2C, SLAIN2, ARHGEF7, ADRB1, MXD1, DMTF1, NTN4, SPRYD3, NHSL3, ZBTB44, ISM1, MINK1, FBXO11, NFATC3, SUCO, ACSL6, UBE2J1, CYBB, TNKS2,
KCNJ8, LUC7L2, MCL1, SRPRB, SDC1, SAMD12, DRD1, NR2C1, NR2E1, ST3GAL1, FOXJ3, JRKL, SUV39H1, SYTL4, FGD5, ITPRIPL2, TCEAL1, CDC40, MLLT6, TMEM123, KLF3, SLC16A6, LMO3, QTMAN, TSHZ3,
TAPT1, EFCAB5, CXCL8, C2CD2, PTCHD1, ERICH3, PAG1, ZNF12, ZNF2, CHN2, PALS1, KMT2C, SMARCC2, POLQ, KIF26B, SPOPL, NECAP1, GNG12, SLC40A1, SOS1, PRMT6, IQSEC1, TMCC1, AFF2, LCLAT1,
HNRNPUL2, TMUB2, SLC22A23, GNB5, RELL1, FSTL5, ERI1, ZMYND11, FOXF2, TCF7L1, TP53INP1, SNX21, CIPC, GOLM2, SLC46A2, PAM, USP53, CDC23, ZC3H12C, ARL4C, TRPV6, LYSMD3, ST8SIA2, CRIM1, HAUS6,
EGLN1, METAP1, PPP6C, TRIM8, INO80, POU6F1, LRP8, TARDBP, PTPN21, GDF11, RSF1, WFS1, PDCD1LG2, KCNMA1, SQSTM1, SCD5, REEP3, MYO1D, TSHZ2, ADAM9, RAB8A, TAOK2, DCUN1D1, CTSA, IRAK2,
YTHDF3, WDR20, TLX1, EPHA2, SKIDA1, MMP24, BAMBI, GPR180, TRAPPC2, ANKRD13C, ZBTB9, NHLH2, SCN5A, TRPS1, PRRT2, SLC39A6, CUL3, PLSCR4, PCDH7, RPS6KA6, CMPK1, LHX8, STXBP5L, MRPS25, RTN1,
SS18L1, ADAMTS18, SLC25A27, SMAD2, APP, ABCA1, FZD6, TMEM64, UNKL, ARID4A, CHAF1A, MAP3K1, RB1CC1, TRIM2, KLHL28, PIGA, BORCS7, RASGEF1A, RORB, PHACTR4, ULK1, HLF, HOXB13, GAB2, ZNFX1,
PPP1R37, CORO2B, TXLNA, RECK, EMSY, CELF2, SNX5, RAPGEF2, MBNL2, MARCHF8, SRCIN1, TLE4, CAMTA1, ABHD3, SYAP1, LEF1, TNFAIP1, GPR137C, SLC16A9, TRIM44, AJUBA, CLIP4, IKZF2, FAT4, NKX3-1,
ARID4B, RNF38, SLC16A12, RNLS, NEK9, ESRP1, SCN2A, RNF216, RBM25, PKN2, PFN2, SH2D5, ITGB4, GALNT10, TOX3, P2RX4, SLC35E1, OCRL, PHLPP2, POLR3G, TP63, RAPGEFL1, KIAA1549, RABEP1, JAZF1,
PRDM16, MFAP3L, ASXL2, NHLRC3, MEX3A, CRTC2, ZNF148, HNRNPUL1, TUSC3, RHOC, ZNF512B, PKD1, STK38L, UPF3A, ZFTA, MBNL1, ZFPM1, IGDCC3, RGL1, SYDE2, ZNF362, CEP128, LMX1A, ORMDL3, FRMD4A,
RIMKLA, AKTIP, TANC2, ARL4A, CDK19, ZNF180, DPP3, CCDC88A, MICAL3, TBC1D8B, RPS6KA2, CC2D1A, TMEM25, RAD23B, DKK1, AGFG2, SAMTOR, ZDHHC8, CDK2, BCL11B, TET2, UVRAG, PHYHIPL, MTF1, NELFE,
GLIS3, IRX4, PSD3, RAB6A, SLC46A3, SLC2A4, ZKSCAN1, IRF2BP2, PAFAH2, KREMEN1, RHO, YOD1, SETD7, IMPG2, BICRAL, MYLK, RBM33, KIF3B, MAP3K14, MYT1L, FMNL3, PDK3, HDAC4, MCM3, ANAPC16,
PTGDR, SLC49A4, BRMS1L, OTUD7B, GDA, RAB5C, SYT14, FAM78A, CCND2, ATP2C1, ARHGAP29, BNC1, TVP23B, NAPEPLD, QSER1, ANKRD54, ALKBH5, MIER3, RAPGEF5, DAZAP2, PURB, HOOK3, RETREG3, FGF9, AKT1,
CDV3, SLC22A5, KPNA1, BSCL2, DCDC2, CYBRD1, CPEB3, MAP3K11, EPHA5, CRK, FAM117A, FOXJ2, SLC6A9, UBASH3B, TMEM167A, MIGA2, ZRANB1, B4GALT6, NFIA, ARHGAP24, WIPF2, ZNF697, HP1BP3, HOXB3, ABRAXAS2,
HIVEP2, KLHL18, ASH1L, GLS, ARHGEF18, TRIR, ELOA, ENDOD1, ZBTB41, TUSC2, SPRED1, WDR45, KLHL15, ZBTB43, TBCEL, OSTM1, RAB11A, NEUROD4, TESK2, ZNF385A, DNAJC27, TRHDE, BLCAP, CPEB2, TCF20,
EZH1, AGO1, NR2F2, APBB2, MARK2, BAHD1, MSL1, BMPR2, SYNRG, GIGYF1, ZBTB18, PSEN1, CFAP44, PPP1R10, HS2ST1, BCL7A, ACTR1B, LRP4, USP46, TBC1D20, TVP23C, CCNJ, DPYSL5, OSBP2, NR4A3,
OSBPL5, SNX30, CREBRF, TOB2, ARX, HK1, NRARP, SNTB2, AEBP2, UBE3A, MAP1B, RUBCN, CREB5, CNNM3, MTMR3, TRERF1, KANSL1, DGKE, ASB1, TNS1, SLC6A15, JOSD1, FBXO41, UBE2R2, E2F2,
VEGFA, PHF6, TET3, TP53INP2, PRKACB, PXYLP1, E2F1, INHBB, ABI2, PLAG1, TTPAL, WEE1, KDM2A, ATG7, ERBB4, CPEB4, CYB561D1, SIPA1L3, STK40, ALX4, DNAJC9, CCND1, FEM1C, TRAFD1, AP1M1,
MYRF, KLF12, ELK4, ZFP3, NCOA3, FNDC3A, PPP1R9A, GATAD2B, CORO2A, ZBTB47, INO80D, PEAK1, ZFHX4, PPARGC1B, ANKRD52, LYPD6, PTPRD, APC, ERO1B, HEG1, SP3, CUX1, FOXP1, SLC9A2, TTC9,
MYBL1, MIB1, KMT2A, ZMYM2, OPCML, SIRPA, TAL1, UTP25, EFNB3, CERS6, PLXNA1, RUNX3, NNAT, FBXO10, ZNF436, CAMSAP1, ABL2, GRHL2, EFNB2, EIF5, UBN2, CREB1, ZFP91, TTC33, HAPSTR1,
PLEKHM1, TNRC6B, LARP4, HMGXB3, FOXK2, LIF, CDC25A, PLCXD3, RUNX1, MBNL3, BLTP3A, ZNF862, YPEL2, KSR2, SBF1, AGPS, BCL11A, POU2F1, ATXN7L1, PDLIM5, PAK2, PCBP3, ANKRD13B, GPC6, KIAA0513,
BCAT1, ZNF518A, DLGAP2, LYRM2, IP6K1, ZFX, AAK1, EPHA7, TAOK1, RAB11FIP1, ZNF652, NUFIP2, AGAP2, SLC24A2, VAPA, DCUN1D5, ATP2B2, KLF13, TENT5C, ACVR1C, CDH6, CADM2, NALF2, FAM168B, EIF4B,
GFAP, BNC2, E2F3, PRRX1, SBNO1, SCRT2, DCANP1, IGF2BP1, RUNX2, KCNA1, MAML1, ATXN1, PAN3, ETV1, TNRC6C, UHMK1, GATC, ZNF236, SEC62, ST8SIA3, BCL2L11, PIK3R3, EEIG1, RORA, BTBD7,
FRS2, SLC38A1, ZCCHC24, HIP1, MDM4, NLGN2, LONRF2, CTDSPL, BTBD9
